# distal genital tubercle

Organism: Mus musculus
Source: Alliance of Genome Resources curated wild-type expression
Aspect: anatomical structure

Genes expressed here (9):
- Krt5 (keratin 5): (TS21, RNA in situ) PMID:20510229
- Frzb (frizzled-related protein): (TS21, RNA in situ) PMID:20510229
- Syt13 (synaptotagmin XIII): (TS21, RNA in situ) PMID:20510229
- Gja1 (gap junction protein, alpha 1): (TS21, RNA in situ) PMID:20510229
- Wnt5a (WNT family member 5A): (TS21, RNA in situ) PMID:20510229
- Dlx6os1 (distal-less homeobox 6, opposite strand 1): (TS21, RNA in situ) PMID:20510229
- Dsc3 (desmocollin 3): (TS21, RNA in situ) PMID:20510229
- Kcnab1 (potassium voltage-gated channel, shaker-related subfamily, beta member 1): (TS21, RNA in situ) PMID:20510229
- Col17a1 (collagen, type XVII, alpha 1): (TS21, RNA in situ) PMID:20510229

Further genes annotated to more specific terms (33):
- Apcdd1 (adenomatosis polyposis coli down-regulated 1)
- Col19a1 (collagen, type XIX, alpha 1)
- Cpm (carboxypeptidase M)
- Cxcl14 (C-X-C motif chemokine ligand 14)
- D930002L09Rik (RIKEN cDNA D930002L09 gene)
- Dkk1 (dickkopf WNT signaling pathway inhibitor 1)
- Dlx1 (distal-less homeobox 1)
- Dlx5 (distal-less homeobox 5)
- Dlx6os3 (distal-less homeobox 6, opposite strand 3)
- Dsg2 (desmoglein 2)
- Efna1 (ephrin A1)
- Gjb2 (gap junction protein, beta 2)
- Hoxb13 (homeobox B13)
- Hs3st3b1 (heparan sulfate (glucosamine) 3-O-sulfotransferase 3B1)
- Igfbp2 (insulin-like growth factor binding protein 2)
- Irs4 (insulin receptor substrate 4)
- Kcnk1 (potassium channel, subfamily K, member 1)
- Lef1 (lymphoid enhancer binding factor 1)
- Msx1 (msh homeobox 1)
- Msx2 (msh homeobox 2)
- Mup11 (major urinary protein 11)
- Osr2 (odd-skipped related 2)
- Prdm1 (PR domain containing 1, with ZNF domain)
- Ptgfr (prostaglandin F receptor)
- Serpinb3b (serine (or cysteine) peptidase inhibitor, clade B (ovalbumin), member 3B)
- Smoc2 (SPARC related modular calcium binding 2)
- Sostdc1 (sclerostin domain containing 1)
- Tfap2b (transcription factor AP-2 beta)
- Tfap2c (transcription factor AP-2, gamma)
- Trpm1 (transient receptor potential cation channel, subfamily M, member 1)
- Tspan12 (tetraspanin 12)
- Wif1 (Wnt inhibitory factor 1)
- Wnt7a (WNT family member 7A)

Identifier: EMAPA:38178
Parent terms: part of genital tubercle
Child terms with annotated genes: distal genital tubercle of male (37); distal genital tubercle of female (38)
